Rhinovirus Capsid protein (HRV VP)
Therapeutic Target Database, clinical trial target

Gene: HRV VP
Synonyms: Rhinovirus Virion protein
Function: Capsid protein VP1: Forms an icosahedral capsid of pseudo T=3 symmetry with capsid proteins VP2 and VP3. The capsid is 300 Angstroms in diameter, composed of 60 copies of each capsid protein and enclosing the viral positive strand RNA genome. Capsid protein VP1 mainly forms the vertices of the capsid. Capsid protein VP1 interacts with host cell receptor to provide virion attachment to target host cells. This attachment induces virion internalization. Tyrosine kinases are probably involved in the entry process. After binding to its receptor, the capsid undergoes conformational changes. Capsid protein VP1 N-terminus (that contains an amphipathic alpha-helix) and capsid protein VP4 are externalized. Together, they shape a pore in the host membrane through which viral genome is translocated to host cell cytoplasm. After genome has been released, the channel shrinks (By similarity).

Drugs by highest clinical status
Phase 2: BTA-798 (inhibitor)
Discontinued in Phase 2: PIRODAVIR (modulator)
